Organism: Homo sapiens
Source: Enrichr library GWAS Catalog 2025
Set type: genes mapped to variants associated with a trait
Resource: https://www.ebi.ac.uk/gwas

Genes (14):
RTN4RL1 TTC6 HLA-B GNAS MROH6 TMEM245 PAX1 CHRM3 SERINC5 WNT5B IFT88 C2 OSBPL3 TSPOAP1

Set: SULFASALAZINE-INDUCED AGRANULOCYTOSIS
